Organism: Homo sapiens
Source: Harmonizome dataset PFOCR Pathway Figure Associations 2024
Set type: pathway
Association: protein-pathway associations extracted from figures in published literature
Measurement: association by literature curation

Genes (7):
CRK, GRB2, MOS, PIK3CD, RAPGEF4, SRF, STAT1

Set: PMC2853417__F6
Differentially expressed genes in the ERK/MAPK signaling pathway (Pathway Figure Optical Character Recognition, )
Study: PMC2853417
Link: https://pfocr.wikipathways.org/figures/PMC2853417__F6.html
